Organism: Homo sapiens
Source: Enrichr library Virus-Host PPI P-HIPSTer 2020
Set type: human proteins that interact, or are predicted to interact, with a virus or viral protein
Resource: http://phipster.org/

Genes (70):
UBD B2M IGSF8 SCN3B STAT1 CTLA4 SUMO2 UBC CUL1 VSTM2B CD8A GAS7 HSPA5 PILRB NPM1 CD4 MPZL3 RAD23B FN1 SIRPA STX3 SIRPB2 ABL1 HSPA4 APC
APP ATM YWHAH CTNNB1 ATP5MC2 MPZL1 MSN BRCA1 VCAM1 OR10J1 YWHAE SRC AHCY YWHAG CD8B CDK2 YWHAB SFN SIRPB1 CSNK2A1 STAT3 IGSF9 EP300 GRB2 IGSF3
TRIB3 EZR YWHAQ CUL3 HSPA8 TRIM28 P08107 PSMD1 GPA33 ATP5MC3 GSK3B BAG3 ESR1 TAP2 PLS3 VARS1 TRGV3 ATP5MC1 ARHGEF38 YWHAZ

Gene set: HBV genotype B C protein (gene: C)
